Organism: Homo sapiens
Source: ChIP-Atlas target genes
Method: ChIP-seq peaks within 1 kb of the transcription start site, averaged over public experiments; at most 1,000 genes are listed

Genes ranked by mean peak score (1000):
NME1-NME2, NME1, BRWD1, G6PC3, DDX42, CCDC47, PSME3, NRAS, PEMT, RPL5, MRPL3, METTL1, EEF1AKMT3, SNX5, MGME1, SPRYD4, NME2, NPM1, ASPSCR1, GEMIN7, PPRC1, FBXW8, SEC14L1, PMS2, AIMP2,
MTF2, IFT38, PCBP1, RCOR3, PFN2, CAD, DIAPH1, CLTC, DCP1A, GARS1, NUCLEOLIN, MTHFD2, SNRPE, GDI2, GABPB1, TMEM248, DHX40, SRSF6, FASTKD4, LRP6, CYTH1, IGSF9, DHX33, ITGB3BP, EFCAB7,
HDAC2, SCAND1, PPAN-P2RY11, PPAN, LARP1, TRPC4AP, PINX1, PLD6, CCT2, AEN, FAM227B, DTWD1, RNPS1, NLE1, CCDC124, WDR43, KLF16, ARSG, SNRPD1, GPN3, FAM216A, RPL10A, GET4, SLC44A1, EIF3B,
SLC16A6, DUS3L, MCM7, ARHGDIA, AP4M1, KMT2D, C15orf40, KICS2, SOD2, WTAP, MTHFD1L, POLR3D, TMA16, SGTA, SELENOH, GCN1, RPSA, OSGEP, APEX1, UBE2Q1, ADNP, REPIN1, ING5, ITFG2, ZCCHC7,
QTRT1, IARS1, SECISBP2, ANGEL1, CLN6, HMGB1, SLC33A2, ATIC, CCDC86, COIL, COPS7A, THUMPD2, UBAP2, MLLT1, RPL27, FOXK2, NCBP2AS2, NCBP2, PRKAR1B, PBRM1, GNL3, RAD50, MXD1, USPL1, PIMREG,
VARS1, TSNAX, LONP1, CATSPERD, QTGAL, NOL7, URB2, TAF5L, L3HYPDH, JKAMP, LIMD2, TRMT61B, HMGA1, MSTO1, SMARCC1, MRPL15, DPH5, LRRC37A3, NOL8, CENPP, CCDC88C, EIF4H, ZNF84, UBQLN4, HSPE1-MOB4,
HSPE1, HSPD1, PIGW, MYO19, PRPF6, ODC1, RRP1B, HSF2BP, LAMTOR2, NOLC1, PET117, KAT14, FASN, ZNF76, AKAP1, DDX1, LTV1, SNX25, SRSF7, FAM133B, CFAP97, YARS1, S100PBP, PRMT1, UBAP2L,
LTAP1, LDHB, RAN, UTP25, RBM3, DIMT1, HK2, MEMO1, DRG2, PNPT1, EIF3D, RPL6, BCAT1, SYNCRIP, FPGS, HLTF, NACA, CITED2, ACBD6, TBL1X, MRPL42, RPS3, YEATS2, CBX3, UBFD1,
EARS2, PHF10, WDR36, BIRC5, ZBTB37, YJU2, COMMD6, FOXK1, UCHL3, TOP1, POLD2, AKR1A1, SLC3A2, EEF1AKMT4-ECE2, EEF1AKMT4, ALG3, NAT10, USO1, GID8, DIDO1, B4GALT3, SOX12, KMT5B, SETMAR, SLC25A40,
DBF4, GTF3C6, USP32, UCK2, GOLIM4, THNSL1, PPIL1, RPLP0, SFT2D2, NAA25, ZNF3, UBA52, GNAT2, AMPD2, NECAP2, DNPH1, RPS2, SMYD2, NUS1, ZZZ3, MAN1B1, DYM, SLC6A15, NCOA5, RSL1D1,
MTRNR2L2, TTC33, TENT4A, NPL, NOP16, HIGD2A, STAT3, LUC7L3, RIDA, POP1, RPL23A, COA7, SLC16A1, NOL10, TET3, POLE4, RPL35, ARPC5L, PYCR1, GTF3C4, DDX31, POLR1B, POGK, RSAD1, ZBTB35,
NKIRAS1, RPS3A, VPS52, RPS18, ZNF565, EEF2K, MDN1, TRUB2, COQ4, ZNF146, NDUFS1, EEF1B2, ZNF485, MTRNR2L8, GTF3C2, TRMT2A, RANBP1, RPUSD4, SIRAL1, KCTD5, MRPL12, PSMD9, HPD, SFXN4, CDK4,
EIF4G1, ZNF783, PRELID3A, ATXN2, ZNF598, MRPL48, DNAJC6, PACRGL, EXOSC5, BCKDHA, WIZ, TRPM7, C1orf53, UBE2V2, SLC39A11, GTF3A, MDM4, KHK, C15orf61, MXD3, RPL29, UQCC4, GOLGA5, RBM28, PES1,
EIF4A1, LRRC8B, CDK5RAP3, POLE3, C9orf43, THOC5, ANKRD40, BLOC1S6, STYXL1, RUVBL1, GCFC2, RPS24, PARL, KEAP1, USP36, RPL8, PRDX4, FAM3C, RRP1, KPNB1, SEH1L, GAPDH, RALGDS, EIF5A, GAR1,
NOC4L, DDX51, CNBP, FUS, PAPOLA, XYLB, CCDC107, MBD3, ECHDC1, MAT2A, SNF8, RPL38, HNRNPUL1, AHCY, GPATCH4, UTP11, HEMK2, RITA1, DDX54, BZW2, ANKMY2, VMP1, PXK, PTRH2, KDM3A,
GUF1, RPL32, CCNL1, UBE2K, SRSF1, DDX5, NUP205, PWP1, COLEC11, CAMKK2, PDIA5, PAAF1, COA4, RPS11, PPP4R3B, MRPS7, GGA3, GCLM, SLC35B2, LAMP1, LIG3, GNPDA1, SPRED1, PARP1, HSPA9,
ANAPC7, PABPC1, MRPL24, HDGF, TBL1XR1, PAK1IP1, C6orf52, ANAPC10, ABCE1, SCAF11, ZNF202, GBA1, SRSF11, URI1, RANBP2, PREPL, CAMKMT, NFE2L2, HNRNPAB, SCFD2, UTP4, DERPC, CHTF8, SFSWAP, CD63,
PFAS, RAD9A, SLC9B2, PRRC2A, EIF2D, ZNF628, CTU1, PYCR2, TARBP1, PUS1, PGRMC2, PRORP, PPP2R3C, PSMG4, FABP5, EIF3E, P3H4, TPRA1, NAPEPLD, PPP5D1P, CALM3, FKBP10, RAD23A, RPF2, MRPL45,
ZFP36L2, EPOP, RPIA, TAF4B, NOP14, GRK4, COX20, YBX1, TADA1, PUM2, COMMD1, CCT4, REXO4, RPS23, ATP6AP1L, ETAA1, NFE2L1, MSL2, POLR3E, EFTUD2, DNAAF19, PPIA, NOC3L, GPSM3, RPL37A,
RASAL2, CD320, C1orf198, RPL9, LIAS, SNRPB, BID, CAMLG, TMEM268, TNFRSF21, PRRC2B, C1QBP, C10orf95, ATL2, CENPF, DR1, UFC1, ASAP1, ATAD2, TBCD, TRIM8, TMEM132A, CTSC, KPNA2, TIMM22,
NT5DC3, ACYP2, IGF1R, SERBP1, PPA1, SEC31A, WDR3, GDAP2, RPL18A, ATL3, LZTR1, XPOT, PSME4, NDUFS7, PXT1, KCTD20, UBE2S, MEF2D, INTS1, ADCK1, CTPS1, RMP64, RPS14, NTMT1, EPM2A,
YWHAE, TRIM65, HDHD5, SLX1B, SLX1A, BOLA2B, BOLA2, TOMM20, WDR26, GTF2H3, EIF2B1, SUPT3H, RNF220, HPS5, GTF2H1, NR1D2, SCAP, PPP2R3B, NOM1, DDX21, TSR1, CNOT8, STMP1, SLC29A1, HLF,
IPO4, PNO1, SLC24A1, INTS14, PUS7, TDG, AKAP10, E2F5, ZC3H15, GOT2, TTC4, PPAT, PAICS, DUS2, DDX28, EIF2S1, ATP6V1D, TSN, TRAP1, SGSM2, ICE2, STAMBPL1, DPH1, IMPACT, AMZ2,
ADK, GTPBP4, EEF1E1, ANAPC5, POLR3H, SMIM12, UQCC6, CCDC88A, PRMT3, TSEN2, RMI1, HNRNPK, ZC3H6, PTBP1, SLC39A14, MBTD1, MRPL27, EME1, SUGP2, ARMC6, HEXD, MATR3, NUMBL, MAPKAPK5, PAFAH2,
NUDCD3, GJC1, RPL13, GEMIN8, RPL14, SF3B3, COG4, UTP18, TTLL12, RPS7, RPL24, ZKSCAN2, PLK3, INTS10, UCKL1, EEA1, MINDY2, ZNF639, BIRC6, USP3, ARL4A, IPO7, MSH5, ZNF263, NOL11,
LRRC58, COX5A, RPL23, RPL36A-HNRNPH2, RPL36A, BTK, ADORA2B, EZH2, SURF6, PUF60, INTS7, DTL, LRRC59, TXLNA, PRPF3, GID4, ATPAF2, LDHA, CCT7, PUM3, CHD1L, ATR, RPLP2, ARF6, MRPL40,
HIRA, RPS15, NAGLU, RRS1, ZNF326, SMAD5, SLC33A1, BOLA2-SMG1P6, MTR, UBE2F, ZNFX1, DUSP28, ANKMY1, FAM20B, TBC1D16, CCDC40, KCNQ5, NR1D1, RRP15, XPO6, NEFM, XRN2, BTF3L4, CBX5, SPHK2,
RPL18, HNRNPA1, WNT2B, TMEM97, ARHGEF10, MAGOHB, ZSWIM7, TTC19, ZNF558, HNRNPA2B1, TMEM131L, EIF3M, CDC7, ADAMTS17, RPS8, NRF1, PHIP, SUPV3L1, PRKACB, CNPY3, FRA10AC1, UNK, RPS12, DGLUCY, ADAR,
TCERG1, TARS1, ILF3, STARD7, TSEN15, PHB1, CELSR3, CSTF3, SRI, ZNF771, NOB1, ABCF1, ZNF121, CFAP20, UBE2D3, CSNK1D, CYCS, PRPSAP1, ZWILCH, RPL4, TAF9, RAD17, AK6, SMARCA4, SRPRB,
SLC25A10, ATP5MC2, RPL39, TRA2B, SLC12A9, PLAC8, GTF2H2C_2, CDIP1, ZC3HAV1L, PDE12, EBPL, KNOP1, NRL, PM20D2, HACD3, CALM2, DCAF11, PGM2L1, AEBP2, PFKFB3, KANSL2, TBCB, POLR2I, SMARCD2, ALG8,
FAF1, RBFOX2, C1QTNF6, RTL10, GNB1L, RNF145, ABCB6, FADS2, TRMO, BICD1, WDR74, NREP, EIF4B, PGP, GABPB2, MKRN2, PAXBP1, ZBTB24, CDKL1, ENO1, DHX9, C2CD2, GTF2H2C, OSBPL1A, HNRNPU,
PEX3, ADAT2, SRM, CMSS1, MLXIP, HSF1, BOP1, MFF, GPX1, HNRNPH3, SIRT1, RNASEH1, STAT1, MRPS23, RLIG1, COXFA4, TMEM41A, HNRNPF, GTF2H4, PCOLCE2, NUF2, MED20, BYSL, DYRK3, WDR4,
ALKBH2, YIPF3, POLR1C, ZNF384, UBE2G2, TAF12, CLCN7, SGTB, NLN, PRDM15, EIF4A2, PARP16, TRMT6, MCM8, HSPBAP1, IPO13, CTNNB1, NIFK, CCDC126, FADS1, FBXO5, DARS1, TXNDC12, AVEN, MACROD1,
RNMT, MIMS1, RIOK1, CAGE1, RPS6, LARS1, ZNG1E, PPP4R3A, C19orf12, ZNF292, FXN, HDAC4, ZNF529, RPL22L1, DHRS13, SRSF2, MFSD11, MACIR, CPEB1, FAM124A, HMGN1, AGPAT5, PSMF1, WDHD1, SOCS4,
BRPF1, PNPO, DCAKD, SCD, KDM1A, PSD3, ALDH18A1, IFRD2, ZFYVE27, RIOX2, MTG1, ABCA3, SFXN2, HUS1, ARL3, G3BP1, SLC39A13, STK25, SHLD2, GLUD1, SLC25A51, NDUFC1, NAA15, EXOSC2, RFX5,
YWHAQ, LRRC40, MRPS17, MAPK1IP1L, ZC3H8, TRIAP1, CLK2, WASL, RPP40, SGMS1, RNF44, NABP1, ACAD9, ZNF785, SNRPF, IVNS1ABP, HAGH, FAHD1, MORF4L2, PDE4A, PTDSS1, MTERF3, HACL2, RPS19, TSACC,
CCT3, AVPI1, NOP58, SRGAP1, ANTXR1, RCL1, KANSL1, PRR3, GNL1, PDCD11, ATP5MK, GLRX5, TXNL4A, RBFA, P4HB, NDUFAF6, MVK, SRF, SSBP1, RBM15, TTC7A, MCFD2, SPG21, SRSF10, UBA2,
DDX18, FOXRED2, DNAJC2, ILF2, CZIB, MTLN, HERPUD1, MCM3, MRTO4, EMC1, JOSD2, ETV6, MRPS33, YWHAG, RPL15, IMP4, VMA22, MMAA, INSIG1, ZNG1C, WDR81, RPL36, USP14, TAB1, MIEF1,
PBLD, SETD6, ATXN7L2, DAZAP1, RPS15A, MARVELD1, CS, ZNF554, PA2G4, MCM2, RPL12, LRSAM1, MTCH2, ARMC5, XPO5, POLH, BAX, ZNF706, FLAD1, DRC9, KCNH4, SPATA9, RHOBTB3, YTHDF2, PCBP2,
SLC29A3, AP3M2, MRM3, GLOD4, GTF2A1, TRIP4, EIF1AD, BANF1, NUDT3, PHC2, CEP68, SMC3, MRPS14, TOMM34, METAP1, FARSB, NR6A1, CSE1L, KHDRBS1, SRD5A1, DNTTIP2, U2AF2, ZNF460, CIART, KLHL32

Factor: MYCN (MYCN proto-oncogene, bHLH transcription factor)
